Organism: Homo sapiens
Source: Enrichr library Rummagene transcription factors
Set type: gene sets mined from supplementary tables of open-access papers
Resource: https://rummagene.com/

Genes (433):
SMPDL3A, QPCT, GPC1, TIMP2, EDEM2, MMP12, IFIH1, DUSP10, KRT18, TBC1D19, ZNF296, ZNF436, CSRNP1, CXCL3, FCGR2B, CCDC24, UBE2H, PADI2, PLAU, GCLC, SLC23A2, TRAM2, TMEM132A, RIMKLA, SLC9A2,
ADARB1, CTSV, SSR4, EPSTI1, CXCL2, HDAC7, SEC14L2, THSD4, NCOA1, GLS, SOCS2, PINK1, WNT3, MTMR3, GBP1, APOBEC3D, RBKS, CCL2, CEP112, B2M, TACSTD2, SLC16A4, GGTLC2, IDS, CYP2J2,
CD74, MAML2, CXCL6, LTB, DISP1, TNFAIP3, TMEM80, KAT2B, SGSH, ANXA6, CXCL16, LAMP3, NEURL3, PAOX, MUC21, FAM43A, IL12A, MT2A, CFD, FCGR2C, GNG12, ANTXR2, TSPAN15, SPRR1A, MYOF,
DAB2, ZMAT5, EEF1A2, ANK3, SPRR2A, TGFB1I1, HEG1, SLC26A9, GGTLC1, GLIS3, CDKN2A, ARSA, CXCL5, PSMB8, MOK, CFAP20DC, AP1S2, TSPAN10, NECTIN3, RHOD, G6PD, PLA2G4F, KCNK1, SEC14L1, PPIF,
IKZF2, TEC, MUCL3, SLC11A1, SAA1, OBSCN, PML, DENND2B, RTN2, IRF6, STAP1, TPST1, CSF2, CHST13, IRS2, ADPRH, CYSRT1, GATA3, GGTLC3, MAP3K14, ULBP3, CYP2S1, NFATC2, ARID3A, FGD6,
IGFBP6, LAMC1, CENATAC, CDKN2B, CTSL, ANKRD34A, IL20RB, CPVL, FJX1, NT5E, IL17C, TXK, ABCC5, NQO1, TSPAN1, TRIM29, CYLD, FGFBP1, PLLP, PTGES, APOBEC3G, FLNA, APOBEC3H, PIM1, UBE2L6,
SAT1, KRT6C, ULBP1, TSPAN6, SLC15A3, SPRR2F, SPRR2E, CRTC3, GBP2, GRAMD2A, IL4I1, KLHL5, TXNRD1, FLNC, LAMA3, IFITM2, A4GALT, CHST5, CDH3, B4GALNT1, CHST6, FZD7, SERPINB7, AK4, RHOV,
TMSB4X, BCL3, KCNE2, ARID3B, MICB, PITPNM2, SPRR2G, ALDH1A3, SYT7, CDK5R1, AK4P3, CCDC88B, IFNAR2, ZSWIM4, KISS1R, CD83, KLHDC7B, SEMG1, WNT4, IL1R2, GSN, SPNS2, ETS1, SLC7A8, TAPBPL,
CTH, SVIL, JAK2, PADI4, IGFBP5, PADI3, HKDC1, ISG15, DSE, SI, KREMEN2, NF2, CYP27A1, KRT6B, PTHLH, TMC5, CTIF, LTBP1, TYMP, GGT3P, ICAM4, IL10RB, KRT6A, S1PR2, APLF,
NEDD9, SLC2A6, ELFN2, OAT, PHACTR2, RHOB, GGT1, ELL, SAMD4A, EPOP, DUOX2, ULBP2, RCAN1, MMP24, GALNT5, LAMC2, PRCP, PLP2, ITGAM, RUNX1, IPMK, SPRR3, ITGAV, LRFN3, GPX3,
CREB3L2, TSPAN4, CNPY4, CYP1A2, ADA, SIX4, VAV1, NCOA7, ZHX2, ATF3, STOM, SDC4, FASLG, GRPR, CAMK1D, LPAR2, ITPKA, CHRFAM7A, LIX1, CAPN2, SGMS2, PSMB9, CXCL1, TAP1, CHRNA7,
TFF1, LMCD1, PROCR, RNF215, CCN1, CYP1A1, P3H2, SFN, TENT5A, CREB5, TRIM47, SLC6A9, CAST, DPP4, MT1X, CDC42EP2, PIK3AP1, MMP10, GFOD1, KRT7, SLC39A11, TICAM1, TRIP6, TNFRSF9, MARCHF4,
PHLDB2, TGFB1, PYCARD, ABCA7, TMOD3, NPNT, MFGE8, BIK, INPP4B, C1QTNF1, SFTA2, HIF1A, LGALS1, SERPINA3, ASS1, CHST7, SPRR2B, RASGRP3, RGS10, PRDX6, CTHRC1, PLAUR, PRDX5, PCOLCE2, GBP3,
ZNRF1, ST3GAL4, IER5, TNFRSF18, CLIC6, CST6, IRF1, IFITM3, PRNP, SEMG2, NFKBIA, APH1B, ZNF185, RELB, CD99, POPDC2, GTF2IRD1, PHLDA3, NUAK2, CDC42EP3, CLU, BCL10, BST2, HDAC9, ELL2,
MACF1, TSC22D1, DUSP5, ERAP1, FOSL1, LIX1L, FCGR2A, WNT10A, CLDN9, HSPB1, AXL, TRAF1, PITX1, PRDM1, GMPR, GLS2, USP18, LAMB3, APOBEC3F, TMEM171, CISD1, FSCN1, NFKB2, HAS3, SCEL,
DAPP1, RAD51B, SULT2B1, CD40, SAA2, PKN1, STXBP5, RUBCN, FBXO32, DBNDD1, SPRR1B, GRB10, ADGRG6, IL6ST, BMF, CNN3, RAB3IL1, SORBS3, MELTF, IL15, TMEM25, PFKFB3, ICAM1, DBN1, RPS6KA2,
CDCP1, SUCO, TNF, USP41P, ATP2B4, MICA, PDLIM7, APOBEC3B, ANXA1, GGT2P, UBD, TUBB2B, IL23A, RAB11FIP1, COL4A1, EMP3, CAVIN3, TAPBP, WFDC2, LMTK3, ACER3, ERRFI1, UPP1, ARHGAP31, CCDC69,
OPTN, IL6, NECTIN4, HS3ST1, MAPK12, GJA3, LTA, SPRR2D

Gene set: PMC8582123-13073 2021 996 MOESM3 ESM.xlsx-PITX1-HIT PITX1
Study: PMC8582123
